Organism: Drosophila melanogaster
Source: FlyEnrichr library GO Molecular Function 2018
Set type: genes annotated to a Gene Ontology molecular function

Genes (11):
CG11029 CG14034 CG15533 CG15534 CG7365 norpA nSMase PAPLA1 Pld sws zuc

Gene list: phospholipase activity (GO:0004620)
